Organism: Sus scrofa
Source: Gene Ontology annotations
Aspect: molecular function
Evidence codes: IBA biological aspect of ancestor; IEA electronic annotation

Genes annotated directly (4):
- ETNK1: enables, IEA; IBA
- CHKB: enables, IEA; IBA
- CHKA: enables, IEA; IBA
- ETNK2: enables, IEA

GO term: ethanolamine kinase activity
Catalysis of the reaction: ATP + ethanolamine = ADP + 2 H+ + phosphoethanolamine.
Identifier: GO:0004305
Parent terms: is a kinase activity; is a phosphotransferase activity, alcohol group as acceptor
